Gene set: ccl5
Organism: Homo sapiens
Source: Harmonizome dataset GeneRIF Biological Term Annotations
Set type: biological term
Association: gene-biological term associations from literature-supported statements describing functions of genes
Measurement: association by literature curation
chemokine (C-C motif) ligand 5. This gene is one of several chemokine genes clustered on the q-arm of chromosome 17. Chemokines form a superfamily of secreted proteins involved in immunoregulatory and inflammatory processes. The superfamily is divided into four subfamilies based on the arrangement of the N-terminal cysteine residues of the mature peptide. This chemokine, a member of the CC subfamily, functions as a chemoattractant for blood monocytes, memory T helper cells and eosinophils. It causes the release of histamine from basophils and activates eosinophils. This cytokine is one of the major HIV-suppressive factors produced by CD8+ cells. It functions as one of the natural ligands for the chemokine receptor chemokine (C-C motif) receptor 5 (CCR5), and it suppresses in vitro replication of the R5 strains of HIV-1, which use CCR5 as a coreceptor. Alternative splicing results in multiple transcript variants that encode different isoforms. [provided by RefSeq, Jul 2013] (NCBI Entrez Gene Database, 6352)

Genes (71):
- ADCYAP1R1 (ADCYAP receptor type I)
- ADRB2 (adrenoceptor beta 2)
- AHR (aryl hydrocarbon receptor)
- AKT1 (AKT serine/threonine kinase 1)
- ARID4A (AT-rich interaction domain 4A)
- ASAH1 (N-acylsphingosine amidohydrolase 1)
- CAMP (cathelicidin antimicrobial peptide)
- CCL11 (C-C motif chemokine ligand 11)
- CCL18 (C-C motif chemokine ligand 18)
- CCL2 (C-C motif chemokine ligand 2)
- CCL26 (C-C motif chemokine ligand 26)
- CCL3 (C-C motif chemokine ligand 3)
- CCL4 (C-C motif chemokine ligand 4)
- CCL5 (C-C motif chemokine ligand 5)
- CCL8 (C-C motif chemokine ligand 8)
- CCR1 (C-C motif chemokine receptor 1)
- CCR2 (C-C motif chemokine receptor 2)
- CCR5 (C-C motif chemokine receptor 5)
- CEBPA (CCAAT enhancer binding protein alpha)
- CEBPG (CCAAT enhancer binding protein gamma)
- CXCL10 (C-X-C motif chemokine ligand 10)
- CXCL12 (C-X-C motif chemokine ligand 12)
- CXCL5 (C-X-C motif chemokine ligand 5)
- CXCL8 (C-X-C motif chemokine ligand 8)
- CXCR3 (C-X-C motif chemokine receptor 3)
- CXCR4 (C-X-C motif chemokine receptor 4)
- EIF4EBP1 (eukaryotic translation initiation factor 4E binding protein 1)
- FOLH1 (folate hydrolase 1)
- GLI2 (GLI family zinc finger 2)
- GUCY1B1 (guanylate cyclase 1 soluble subunit beta 1)
- IFNB1 (interferon beta 1)
- IFNG (interferon gamma)
- IGF1R (insulin like growth factor 1 receptor)
- IL10 (interleukin 10)
- IL13 (interleukin 13)
- IL17A (interleukin 17A)
- IL1A (interleukin 1 alpha)
- IL1B (interleukin 1 beta)
- IL4R (interleukin 4 receptor)
- IL6 (interleukin 6)
- IRF1 (interferon regulatory factor 1)
- ITGAL (integrin subunit alpha L)
- JAK2 (Janus kinase 2)
- JUN (Jun proto-oncogene, AP-1 transcription factor subunit)
- KLF13 (KLF transcription factor 13)
- MAPK14 (mitogen-activated protein kinase 14)
- MIR302A (microRNA 302a)
- MMP9 (matrix metallopeptidase 9)
- NFKB1 (nuclear factor kappa B subunit 1)
- NFKBIA (NFKB inhibitor alpha)
- NR1H3 (nuclear receptor subfamily 1 group H member 3)
- PDP1 (pyruvate dehydrogenase phosphatase catalytic subunit 1)
- PIK3CA (phosphatidylinositol-4,5-bisphosphate 3-kinase catalytic subunit alpha)
- PTPRE (protein tyrosine phosphatase receptor type E)
- RAD50 (RAD50 double strand break repair protein)
- RELA (RELA proto-oncogene, NF-kB subunit)
- SMPD1 (sphingomyelin phosphodiesterase 1)
- SMPD2 (sphingomyelin phosphodiesterase 2)
- SOD1 (superoxide dismutase 1)
- SP1 (Sp1 transcription factor)
- SPP1 (secreted phosphoprotein 1)
- STAT1 (signal transducer and activator of transcription 1)
- STAT3 (signal transducer and activator of transcription 3)
- TBXA2R (thromboxane A2 receptor)
- TGFB1 (transforming growth factor beta 1)
- TIMP1 (TIMP metallopeptidase inhibitor 1)
- TLR3 (toll like receptor 3)
- TNF (tumor necrosis factor)
- VIP (vasoactive intestinal peptide)
- VIPR2 (vasoactive intestinal peptide receptor 2)
- YBX1 (Y-box binding protein 1)
